calcium ion transmembrane transport
Mus musculus, Gene Ontology annotations

A process in which a calcium ion is transported from one side of a membrane to the other by means of some agent such as a transporter or pore.

Identifier: GO:0070588
Synonyms: calcium ion membrane transport; transmembrane calcium transport
Parent terms: is a calcium ion transport; is a monoatomic cation transmembrane transport
Child terms with annotated genes: mitochondrial calcium ion transmembrane transport (24); calcium ion transmembrane transport via high voltage-gated calcium channel (3); calcium ion transmembrane transport via low voltage-gated calcium channel (1); calcium ion transmembrane import into cytosol (91); calcium ion transport from cytosol to endoplasmic reticulum (2); calcium ion export across plasma membrane (7)
Aspect: biological process
Evidence codes: IBA biological aspect of ancestor; IDA direct assay; IEA electronic annotation; IGI genetic interaction; IMP mutant phenotype; ISO sequence orthology; ISS sequence or structural similarity; NAS non-traceable author statement

Genes annotated directly (56):
- Trpv6 (transient receptor potential cation channel, subfamily V, member 6): involved in, IMP PMID:12574114; ISO; IEA
- Tmc2 (transmembrane channel-like gene family 2): acts upstream of or within, IGI with Tmc1 PMID:23871232; IMP PMID:23871232
- Ryr1 (ryanodine receptor 1, skeletal muscle): involved in, IDA PMID:7621815; IEA; ISO
- P2rx3 (purinergic receptor P2X, ligand-gated ion channel, 3): involved in, ISS; IBA; ISO; IEA
- Grxcr1 (glutaredoxin, cysteine rich 1): acts upstream of or within, IMP PMID:35235570
- Cacna2d4 (calcium channel, voltage-dependent, alpha 2/delta subunit 4): involved in, ISO
- Cacnb1 (calcium channel, voltage-dependent, beta 1 subunit): involved in, NAS PMID:22982493; IEA
- Atp2a1 (ATPase, Ca++ transporting, cardiac muscle, fast twitch 1): involved in, IBA; ISO
- Cacna1a (calcium channel, voltage-dependent, P/Q type, alpha 1A subunit): involved in, IEA; ISS; ISO
- Trpm3 (transient receptor potential cation channel, subfamily M, member 3): involved in, IDA PMID:15824111; ISO
- Tmco1 (transmembrane and coiled-coil domains 1): involved in, IMP PMID:27212239; IEA; ISO
- Cacna1b (calcium channel, voltage-dependent, N type, alpha 1B subunit): acts upstream of or within, IMP (occurs in neuron; occurs in dorsal root ganglion) PMID:12074836 | involved in, IEA
- Ryr2 (ryanodine receptor 2, cardiac): acts upstream of or within, IMP (occurs in heart) PMID:21673970 | involved in, IDA PMID:12324472; IEA; ISO
- Tmc1 (transmembrane channel-like gene family 1): acts upstream of or within, IGI with Tmc2 PMID:23871232; IMP PMID:23871232
- Cacnb3 (calcium channel, voltage-dependent, beta 3 subunit): involved in, IEA; ISS; ISO
- Trpc1 (transient receptor potential cation channel, subfamily C, member 1): involved in, IEA; IBA; ISO
- Trpc4 (transient receptor potential cation channel, subfamily C, member 4): involved in, IEA; IBA; ISO
- Asph (aspartate-beta-hydroxylase): involved in, ISO
- Trpv1 (transient receptor potential cation channel, subfamily V, member 1): involved in, ISS; ISO
- Grin1 (glutamate receptor, ionotropic, NMDA1 (zeta 1)): involved in, IDA PMID:12008020; IDA PMID:14602821; IDA PMID:1532151; IDA PMID:8060614; 2 more
- Ednrb (endothelin receptor type B): involved in, IDA PMID:24722437; IGI with Ednra PMID:24722437; IMP PMID:24722437
- Kcnj8 (potassium inwardly-rectifying channel, subfamily J, member 8): acts upstream of or within, IMP PMID:28893911
- Atp2a2 (ATPase, Ca++ transporting, cardiac muscle, slow twitch 2): involved in, IMP PMID:31819041; IBA; ISO; IEA
- Pkd1l3 (polycystic kidney disease 1 like 3): involved in, IDA PMID:19464260; IEA; ISO
- Trpv4 (transient receptor potential cation channel, subfamily V, member 4): involved in, ISO; IEA
- Asic1 (acid-sensing ion channel 1): acts upstream of or within, IMP PMID:19376200
- P2rx4 (purinergic receptor P2X, ligand-gated ion channel 4): involved in, ISS; IBA; ISO
- Pkd1 (polycystin 1, transient receptor potential channel interacting): involved in, IMP PMID:12514735
- Scn11a (sodium channel, voltage-gated, type XI, alpha): involved in, IMP PMID:22641814
- Pkd2 (polycystin 2, transient receptor potential cation channel): involved in, IMP PMID:27760766; IEA; ISO
- Ryr3 (ryanodine receptor 3): involved in, IEA; ISS
- Cacng1 (calcium channel, voltage-dependent, gamma subunit 1): acts upstream of or within, IMP (occurs in myotube; occurs in skeletal muscle tissue) PMID:10799530; IMP (occurs in skeletal muscle tissue) PMID:15504904 | involved in, NAS PMID:22982493; IEA
- P2ry12 (purinergic receptor P2Y, G-protein coupled 12): involved in, ISO
- Trpc3 (transient receptor potential cation channel, subfamily C, member 3): involved in, IEA; IBA; ISO
- Cacna1d (calcium channel, voltage-dependent, L type, alpha 1D subunit): acts upstream of or within, IMP (occurs in cardiac pacemaker cell of sinoatrial node; occurs in sinoatrial node) PMID:12700358 | involved in, IEA
- Ano6 (anoctamin 6): involved in, IGI with Slc8a1 PMID:25589784; IEA; ISO
- Mcur1 (mitochondrial calcium uniporter regulator 1): acts upstream of or within, IMP PMID:27184846
- Nalcn (sodium leak channel, non-selective): involved in, IDA PMID:17448995
- Slc24a3 (solute carrier family 24 (sodium/potassium/calcium exchanger), member 3): involved in, IBA; IEA; ISO
- Ednra (endothelin receptor type A): involved in, IDA PMID:24722437; IGI with Ednrb PMID:24722437; IMP PMID:24722437
- Cacna1s (calcium channel, voltage-dependent, L type, alpha 1S subunit): involved in, NAS PMID:22982493; IEA
- Cacna1c (calcium channel, voltage-dependent, L type, alpha 1C subunit): involved in, IEA; ISS; ISO
- Cacnb2 (calcium channel, voltage-dependent, beta 2 subunit): involved in, IEA; ISS
- Cacna2d1 (calcium channel, voltage-dependent, alpha2/delta subunit 1): involved in, ISS; ISO
- Capstert (catsper channel auxiliary subunit tau): acts upstream of or within, IMP PMID:34919125
- Slc8a2 (solute carrier family 8 (sodium/calcium exchanger), member 2): involved in, IMP PMID:12818181; ISO
- Trpv5 (transient receptor potential cation channel, subfamily V, member 5): involved in, IMP PMID:12574114; ISO; IEA
- Edn1 (endothelin 1): involved in, IDA PMID:24722437
- Trpm2 (transient receptor potential cation channel, subfamily M, member 2): involved in, ISS; IEA; ISO
- Slc8b1 (solute carrier family 8 (sodium/lithium/calcium exchanger), member B1): acts upstream of or within, IDA PMID:14625281
- Slc25a25 (solute carrier family 25 (mitochondrial carrier, phosphate carrier), member 25): acts upstream of or within, IMP PMID:21296886
- Slc8a1 (solute carrier family 8 (sodium/calcium exchanger), member 1): involved in, IGI with Ano6 PMID:25589784; ISO
- Cacna1e (calcium channel, voltage-dependent, R type, alpha 1E subunit): acts upstream of or within, IMP (occurs in CNS neuron (sensu Vertebrata); occurs in amygdala) PMID:11854466; IMP (occurs in sperm) PMID:11959138; IMP (occurs in neuron; occurs in dorsal root ganglion) PMID:12074836; IMP (occurs in heart) PMID:14976402; 2 more | involved in, IEA
- Slc8a3 (solute carrier family 8 (sodium/calcium exchanger), member 3): involved in, IMP PMID:14722618; IMP PMID:21593315; ISO; IEA
- Slc24a5 (solute carrier family 24, member 5): involved in, IBA; IEA
- Slc24a4 (solute carrier family 24 (sodium/potassium/calcium exchanger), member 4): involved in, IBA; IEA; ISO

Genes annotated directly: involved in, IEA; ISO (11):
- Itgav (integrin alpha V)
- Cacna1g (calcium channel, voltage-dependent, T type, alpha 1G subunit)
- Atp2b4 (ATPase, Ca++ transporting, plasma membrane 4)
- Trpm7 (transient receptor potential cation channel, subfamily M, member 7)
- Mcoln1 (mucolipin 1)
- Orai1 (ORAI calcium release-activated calcium modulator 1)
- Grin2a (glutamate receptor, ionotropic, NMDA2A (epsilon 1))
- Trpm6 (transient receptor potential cation channel, subfamily M, member 6)
- Trpa1 (transient receptor potential cation channel, subfamily A, member 1)
- Gas6 (growth arrest specific 6)
- Cacnb4 (calcium channel, voltage-dependent, beta 4 subunit)

Genes annotated directly: involved in, IEA (55):
- Ano9 (anoctamin 9)
- Anxa5 (annexin A5)
- Atp13a4 (ATPase type 13A4)
- Atp2b1 (ATPase, Ca++ transporting, plasma membrane 1)
- Atp2b2 (ATPase, Ca++ transporting, plasma membrane 2)
- Atp2b3 (ATPase, Ca++ transporting, plasma membrane 3)
- Cachd1 (cache domain containing 1)
- Cacna1f (calcium channel, voltage-dependent, alpha 1F subunit)
- Cacna1h (calcium channel, voltage-dependent, T type, alpha 1H subunit)
- Cacna1i (calcium channel, voltage-dependent, alpha 1I subunit)
- Cacna2d2 (calcium channel, voltage-dependent, alpha 2/delta subunit 2)
- Cacna2d3 (calcium channel, voltage-dependent, alpha2/delta subunit 3)
- Cacng2 (calcium channel, voltage-dependent, gamma subunit 2)
- Cacng3 (calcium channel, voltage-dependent, gamma subunit 3)
- Cacng4 (calcium channel, voltage-dependent, gamma subunit 4)
- Cacng5 (calcium channel, voltage-dependent, gamma subunit 5)
- Cacng7 (calcium channel, voltage-dependent, gamma subunit 7)
- Cacng8 (calcium channel, voltage-dependent, gamma subunit 8)
- Calhm1 (calcium homeostasis modulator 1)
- Catsper1 (cation channel, sperm associated 1)
- Catsper2 (cation channel, sperm associated 2)
- Catsper3 (cation channel, sperm associated 3)
- Catsper4 (cation channel, sperm associated 4)
- Faim2 (Fas apoptotic inhibitory molecule 2)
- Gpm6a (glycoprotein m6a)
- Grin3a (glutamate receptor ionotropic, NMDA3A)
- Grin3b (glutamate receptor, ionotropic, NMDA3B)
- Grina (glutamate receptor, ionotropic, N-methyl D-aspartate-associated protein 1 (glutamate binding))
- Grm7 (glutamate receptor, metabotropic 7)
- Hrh1 (histamine receptor H1)
- Itpr1 (inositol 1,4,5-trisphosphate receptor 1)
- Itpr2 (inositol 1,4,5-triphosphate receptor 2)
- Itpr3 (inositol 1,4,5-triphosphate receptor 3)
- Ncs1 (neuronal calcium sensor 1)
- Oprm1 (opioid receptor, mu 1)
- Orai2 (ORAI calcium release-activated calcium modulator 2)
- Orai3 (ORAI calcium release-activated calcium modulator 3)
- Panx1 (pannexin 1)
- Panx3 (pannexin 3)
- Pkd1l1 (polycystic kidney disease 1 like 1)
- Pkd1l2 (polycystic kidney disease 1 like 2)
- Pkd2l1 (polycystic kidney disease 2-like 1)
- Pkd2l2 (polycystic kidney disease 2-like 2)
- Pkdrej (polycystin (PKD) family receptor for egg jelly)
- Psen1 (presenilin 1)
- Sec61a1 (SEC61 translocon subunit alpha 1)
- Slc30a1 (solute carrier family 30 (zinc transporter), member 1)
- Stim1 (stromal interaction molecule 1)
- Stim2 (stromal interaction molecule 2)
- Tmbim1 (transmembrane BAX inhibitor motif containing 1)
- Tmbim4 (transmembrane BAX inhibitor motif containing 4)
- Tmbim6 (transmembrane BAX inhibitor motif containing 6)
- Tmem37 (transmembrane protein 37)
- Trpm4 (transient receptor potential cation channel, subfamily M, member 4)
- Trpv2 (transient receptor potential cation channel, subfamily V, member 2)

Genes annotated directly: involved in, IEA; IBA (4):
Trpc7 Trpc6 Trpc5 Trpc2

Genes annotated directly: involved in, IBA (7):
Atp2c1, Atp2c2, P2rx1, P2rx2, P2rx6, P2rx7, Tmem165

Genes annotated directly: involved in, IBA; ISO; IEA (4):
- Atp2a3 (ATPase, Ca++ transporting, ubiquitous)
- Slc24a1 (solute carrier family 24 (sodium/potassium/calcium exchanger), member 1)
- Slc24a2 (solute carrier family 24 (sodium/potassium/calcium exchanger), member 2)
- Trpm8 (transient receptor potential cation channel, subfamily M, member 8)

Complexes and other annotated entities (3):
- Ryanodine 1 complex: involved in, IDA PMID:7621815
- Ryanodine 2 complex: involved in, IDA PMID:12324472
- Cav1 (caveolin 1, caveolae protein): involved in, NAS PMID:22982493; ISS

Further genes annotated to more specific terms (73):
- Afg3l2 (AFG3-like AAA ATPase 2)
- Akt1 (Akt serine/threonine kinase 1)
- Bhlha15 (basic helix-loop-helix family, member a15)
- Ccl19 (C-C motif chemokine ligand 19)
- Ccl21a (C-C motif chemokine ligand 21 (serine))
- Ccl21b (C-C motif chemokine ligand 21B (leucine))
- Ccl3 (C-C motif chemokine ligand 3)
- Ccn2 (cellular communication network factor 2)
- Ccr5 (C-C motif chemokine receptor 5)
- Ccr7 (C-C motif chemokine receptor 7)
- Cherp (calcium homeostasis endoplasmic reticulum protein)
- Ddit3 (DNA-damage inducible transcript 3)
- Drd2 (dopamine receptor D2)
- Ero1a (endoplasmic reticulum oxidoreductase 1 alpha)
- F2r (coagulation factor II thrombin receptor)
- Fasl (Fas ligand)
- Fgf2 (fibroblast growth factor 2)
- Fkbp1a (FK506 binding protein 1a)
- Fkbp1b (FK506 binding protein 1b)
- Flna (filamin, alpha)
- Ghitm (growth hormone inducible transmembrane protein)
- Glp1r (glucagon-like peptide 1 receptor)
- Gp1ba (glycoprotein 1b, alpha polypeptide)
- Gp1bb (glycoprotein Ib, beta polypeptide)
- Gp5 (glycoprotein 5 platelet)
- Gp9 (glycoprotein 9 platelet)
- Grin2b (glutamate receptor, ionotropic, NMDA2B (epsilon 2))
- Grin2c (glutamate receptor, ionotropic, NMDA2C (epsilon 3))
- Grin2d (glutamate receptor, ionotropic, NMDA2D (epsilon 4))
- Hspa9 (heat shock protein family A (Hsp70) member 9)
- Htr2a (5-hydroxytryptamine (serotonin) receptor 2A)
- Htr2b (5-hydroxytryptamine (serotonin) receptor 2B)
- Htr2c (5-hydroxytryptamine (serotonin) receptor 2C)
- Ibtk (inhibitor of Bruton agammaglobulinemia tyrosine kinase)
- Lck (lck proto-oncogene, Src family tyrosine kinase)
- Letm1 (leucine zipper-EF-hand containing transmembrane protein 1)
- Letm2 (leucine zipper-EF-hand containing transmembrane protein 2)
- Maip1 (matrix AAA peptidase interacting protein 1)
- Mcu (mitochondrial calcium uniporter)
- Mcub (mitochondrial calcium uniporter dominant negative beta subunit)
- Micu1 (mitochondrial calcium uptake 1)
- Micu2 (mitochondrial calcium uptake 2)
- Micu3 (mitochondrial calcium uptake family, member 3)
- Nol3 (nucleolar protein 3 (apoptosis repressor with CARD domain))
- Opa1 (OPA1, mitochondrial dynamin like GTPase)
- Pawr (pro-apoptotic WT1 regulator)
- Plcb1 (phospholipase C, beta 1)
- Plcb2 (phospholipase C, beta 2)
- Plcb3 (phospholipase C, beta 3)
- Plce1 (phospholipase C, epsilon 1)
- Plcg1 (phospholipase C, gamma 1)
- Plcg2 (phospholipase C, gamma 2)
- Plch1 (phospholipase C, eta 1)
- Plch2 (phospholipase C, eta 2)
- Plcl1 (phospholipase C-like 1)
- Plcl2 (phospholipase C-like 2)
- Ptprc (protein tyrosine phosphatase receptor type C)
- Selenon (selenoprotein N)
- Slc25a23 (solute carrier family 25 (mitochondrial carrier; phosphate carrier), member 23)
- Slc35g1 (solute carrier family 35, member G1)
- Smdt1 (single-pass membrane protein with aspartate rich tail 1)
- Spg7 (SPG7, paraplegin matrix AAA peptidase subunit)
- Tmem38a (transmembrane protein 38A)
- Tmem38b (transmembrane protein 38B)
- Tmem65 (transmembrane protein 65)
- Tpcn2 (two pore segment channel 2)
- Trdn (triadin)
- Trpm1 (transient receptor potential cation channel, subfamily M, member 1)
- Trpv3 (transient receptor potential cation channel, subfamily V, member 3)
- Vdac1 (voltage-dependent anion channel 1)
- Wnt3a (WNT family member 3A)
- Xcl1 (chemokine (C motif) ligand 1)
- Xcr1 (chemokine (C motif) receptor 1)
